Curated Gene Ontology annotations of one organism
Evidence codes: ISS sequence or structural similarity

cytoplasm (cellular component, GO:0005737)
- Gilli_2518 (Gasdermin bGSDM): located in, ISS

plasma membrane (cellular component, GO:0005886)
- Gilli_2518: located in, ISS

Organism: Gillisia limnaea DSM 15749
